Organism: Homo sapiens
Source: Harmonizome dataset Reactome Pathways 2024
Set type: pathway
Association: protein-pathway associations from curated pathways
Measurement: association by literature curation

Genes (38):
- POLD1 (DNA polymerase delta 1, catalytic subunit)
- TDG (thymine DNA glycosylase)
- UNG (uracil DNA glycosylase)
- POLE (DNA polymerase epsilon, catalytic subunit)
- RPA1 (replication protein A1)
- POLE4 (DNA polymerase epsilon 4, accessory subunit)
- PARP1 (poly(ADP-ribose) polymerase 1)
- NTHL1 (nth like DNA glycosylase 1)
- RFC3 (replication factor C subunit 3)
- RFC5 (replication factor C subunit 5)
- MBD4 (methyl-CpG binding domain 4, DNA glycosylase)
- POLE3 (DNA polymerase epsilon 3, accessory subunit)
- OGG1 (8-oxoguanine DNA glycosylase)
- NEIL1 (nei like DNA glycosylase 1)
- XRCC1 (X-ray repair cross complementing 1)
- POLB (DNA polymerase beta)
- MUTYH (mutY DNA glycosylase)
- LIG1 (DNA ligase 1)
- RFC2 (replication factor C subunit 2)
- PARP2 (poly(ADP-ribose) polymerase 2)
- POLD3 (DNA polymerase delta 3, accessory subunit)
- FEN1 (flap structure-specific endonuclease 1)
- ADPRS (ADP-ribosylserine hydrolase)
- PARG (poly(ADP-ribose) glycohydrolase)
- RPA2 (replication protein A2)
- POLD2 (DNA polymerase delta 2, accessory subunit)
- RFC4 (replication factor C subunit 4)
- APEX1 (apurinic/apyrimidinic endodeoxyribonuclease 1)
- SMUG1 (single-strand-selective monofunctional uracil-DNA glycosylase 1)
- PNKP (polynucleotide kinase 3'-phosphatase)
- LIG3 (DNA ligase 3)
- POLD4 (DNA polymerase delta 4, accessory subunit)
- MPG (N-methylpurine DNA glycosylase)
- RFC1 (replication factor C subunit 1)
- RPA3 (replication protein A3)
- PCNA (proliferating cell nuclear antigen)
- NEIL2 (nei like DNA glycosylase 2)
- POLE2 (DNA polymerase epsilon 2, accessory subunit)

Gene list: Resolution of Abasic Sites (AP sites)
Link: https://reactome.org/PathwayBrowser/#/R-HSA-73933
